# vitamin-K-epoxide reductase (warfarin-insensitive) activity

Organism: Canis lupus familiaris
Source: Gene Ontology annotations
Aspect: molecular function
Evidence codes: IEA electronic annotation

Catalysis of the reaction: 3-hydroxy-2-methyl-3-phytyl-2,3-dihydronaphthoquinone + oxidized dithiothreitol + H2O = 2,3-epoxy-2,3-dihydro-2-methyl-3-phytyl-1,4-naphthoquinone + 1,4-dithiothreitol.

Genes annotated directly (1):
- VKORC1 (vitamin K epoxide reductase complex subunit 1): enables, IEA

Identifier: GO:0047058
Parent terms: is a oxidoreductase activity, acting on CH or CH2 groups, disulfide as acceptor
